ERVFC1-1 (Homo sapiens): relations recorded in MSigDB transcription factor motif sets

ERVFC1-1 has its expression controlled by HNF1A; POU6F1; RXRA; VSX1; ZHX2.